spondyloepimetaphyseal dysplasia, Sponastrime type
Rattus norvegicus, Rat Genome Database disease ontology annotations

A spondyloepimetaphyseal dysplasia that is characterized by spondylar and nasal changes, with striations of the metaphyses that has material basis in autosomal recessive inheritance.

Identifier: DOID:5684
Synonyms: skeletal dysplasia with extra-skeletal manifestations; Sponastrime dysplasia; Spondylar and nasal alterations-striated metaphyses syndrome; Spondylar and nasal alterations with striated metaphyses; TONSL-related condition
Parent terms: is a autosomal recessive disease; is a spondyloepimetaphyseal dysplasia
Evidence codes: ISO sequence orthology

Genes annotated directly (1):
- Tonsl (tonsoku-like, DNA repair protein): ISO from OMIM; ISO from ClinVar PMID:17576681
